Gene list: Hyperglycemia
Species: Homo sapiens
Database: Enrichr library GeDiPNet 2023
Set type: genes associated with a disease
Resource: http://gedipnet.bicnirrh.res.in/

Genes (62):
FBN1, CD163, ZFP57, PHKG2, HMGA1, PAX4, PTPN22, BLK, PDX1, ABCC8, COL3A1, HNF1A, PRKAR1A, ZMPSTE24, PIK3R1, LMNA, GPX1, CLCNKB, ITGAM, PTGS2, COQ9, RFX6, IRS2, NEUROD1, LRPPRC,
AGER, FCGR3B, LEP, KCNJ11, CEL, NQO1, ITPR3, HNF4A, INS, PLAGL1, HSD11B1, PRDX4, PTF1A, INSR, GCK, STAT3, ARMC5, KLF11, GATA6, PRKCB, ADIPOQ, IL6, NOS3, CD40, ACAT1,
SIM1, EIF2AK3, PPARG, LEPR, CCL2, APPL1, MC4R, INS-IGF2, NFE2L2, HYMAI, SP1, GCG
